Organism: Bos taurus
Source: Gene Ontology annotations
Aspect: biological process
Evidence codes: IEA electronic annotation

Genes annotated directly (1):
- LAPTM5 (lysosomal protein transmembrane 5): involved in, IEA

GO term: negative regulation of pre-B cell receptor expression
Any process that stops, prevents or reduces the frequency, rate or extent of the process leading up to expression of the pre-B cell receptor on the surface of pre-B cells.
Identifier: GO:0140646
Parent terms: is a negative regulation of cellular process; is a negative regulation of developmental process
Regulates: negatively regulates pre-B cell receptor expression
